# CYB5R3

Organism: Homo sapiens
Source: Harmonizome dataset Pathway Commons Protein-Protein Interactions
Set type: interacting protein
Association: protein-protein associations from low-throughput or high-throughput protein-protein interaction data
Measurement: association by data aggregation

cytochrome b5 reductase 3. This gene encodes cytochrome b5 reductase, which includes a membrane-bound form in somatic cells (anchored in the endoplasmic reticulum, mitochondrial and other membranes) and a soluble form in erythrocytes. The membrane-bound form exists mainly on the cytoplasmic side of the endoplasmic reticulum and functions in desaturation and elongation of fatty acids, in cholesterol biosynthesis, and in drug metabolism. The erythrocyte form is located in a soluble fraction of circulating erythrocytes and is involved in methemoglobin reduction. The membrane-bound form has both membrane-binding and catalytic domains, while the soluble form has only the catalytic domain. Alternate splicing results in multiple transcript variants. Mutations in this gene cause methemoglobinemias. [provided by RefSeq, Jan 2010] (NCBI Entrez Gene Database, 1727)

Genes (545):
ABHD12, ACOT8, ACSL1, ACSL3, ACSL4, ACTB, ADRM1, AFG3L2, AGK, AGPS, AIFM1, AKAP8L, ALDH3A2, ALG1, ALYREF, AP1G1, APMAP, ARCN1, ARFGEF1, ARFGEF2, ARL8A, ARL8B, ASPH, ATAD3A, ATAD3B,
ATP1A1, ATP1B3, ATP2A2, ATP2B4, ATP5F1A, ATP5F1B, ATP5F1C, ATP5F1D, ATP5MF, ATP5MG, ATP5MK, ATP5PB, ATP5PD, ATP5PF, ATP5PO, ATR, ATXN10, ATXN2L, AUP1, AURKB, B3GNT1, BAG2, BAX, BCAP31, BSG,
BZW1, C1QBP, C3, CAD, CALM1, CANX, CAPRIN1, CCDC124, CCDC47, CCDC85C, CCNC, CCT2, CCT3, CCT4, CCT5, CCT6A, CCT7, CDC42EP1, CDIPT, CDK19, CDK2, CEPT1, CERS1, CFL1, CHCHD3,
CHCHD6, CHD4, CHP1, CIP2A, CLCC1, CLN6, CLPB, CLPP, CLPTM1, CLPX, CLTA, COMT, COPA, COPB1, COPB2, COPG2, COX17, COX4I1, COX5A, COX6C, COXFA4, CPT2, CSE1L, CSTF1, CYB5A,
CYB5B, CYCS, CYP51A1, DAD1, DARS1, DDB1, DDOST, DDX20, DDX6, DHCR7, DHRS7, DHRS7B, DNAJA1, DNAJA2, DNAJA4, DNAJB1, DNAJB11, DNAJB12, DNAJC11, DNAJC7, DPM1, DYNC1H1, DYNC1I2, DYNC1LI1, DYNC1LI2,
ECPAS, EEF1B2, EEF1G, EEF2, EIF2S1, EIF3B, EIF3H, EIF3I, EIF4A1, ELOB, ELOC, EMD, EPHX1, EPRS1, ERLIN2, ERP44, ESYT1, ESYT2, FAF2, FAM162A, FAM186B, FANCD2, FANCI, FAR1, FDFT1,
FKBP8, FOXK1, FOXK2, GANAB, GATAD2A, GCDH, GCN1, GDPD1, GID8, GIGYF1, GLUD1, GNB3, GNPAT, GOLGA2, GPAT4, GTF3C1, GTF3C3, GTF3C5, GTF3C6, HACD3, HADHA, HADHB, HAX1, HBA2, HBG2,
HEATR1, HECTD1, HIGD1A, HLA-C, HM13, HNRNPD, HNRNPDL, HNRNPF, HNRNPH1, HNRNPK, HNRNPM, HSD17B12, HSP90AA1, HSP90AB1, HSPA1B, HSPA1L, HSPA4, HSPA4L, HSPA6, HSPA8, HSPBP1, HSPD1, HSPH1, HUWE1, HYOU1,
IARS1, IFIH1, IMMT, IMPDH2, IPO7, IPO8, IRAK1, IRS4, KDELR2, KLHDC2, KPNA2, KPNB1, KRTCAP2, LAGE3, LAMP1, LARS1, LETM1, LMAN1, LMAN2, LMBR1, LPCAT1, LRPPRC, LRRC59, LYPLAL1, LZTR1,
M6PR, MAD2L1, MAGED1, MAGED2, MAIP1, MARS1, MAT2A, MBD3, MDN1, MED12, MED13, MED13L, MED14, MED15, MED16, MED17, MED20, MED23, MED24, MED25, MED26, MED27, MED29, MED4, MED8,
MED9, MGME1, MICOS13, MLF2, MLLT11, MMS19, MOGS, MON2, MTA1, MTA2, MTDH, MTHFD2, MTX1, NAP1L1, NCLN, NDUFA13, NDUFA5, NDUFA8, NDUFAF3, NDUFAF4, NDUFS2, NDUFS3, NDUFS7, NIPSNAP1, NLRX1,
NOMO1, NOMO3, NOP58, NSDHL, NUCLEOLIN, NUP205, NUP210, NUP93, OSBPL8, OSGEP, PABPC1, PARP1, PCBP1, PCBP2, PCNA, PCYOX1, PELO, PGAM5, PGRMC1, PGRMC2, PHB1, PHB2, PHGDH, PI4KA, PIKFYVE,
PNKD, POLDIP2, POLR2A, POLR2B, POLR2H, PPP2CA, PPP2CB, PPP2R1A, PPP2R1B, PPP2R5C, PPP2R5E, PPP6C, PPP6R3, PPT1, PRKAB1, PRKAR2A, PRKDC, PRKN, PRPF8, PSMC2, PSMC5, PSMC6, PSMD2, PSMD3, PSMD6,
PTGES2, PTOV1, PTPN1, PTRH2, PYCR2, RAB10, RAB11A, RAB14, RAB1B, RAB21, RAB2A, RAB4A, RAB5B, RAB5C, RAB6A, RAB7A, RAB8A, RAD23A, RAD23B, RAI14, RANBP1, RANBP9, RARS1, RBBP4, RBBP7,
RCN2, RDH11, RDH13, RFC3, RFT1, RHBDD2, RPL12, RPL13, RPL14, RPL15, RPL17, RPL18, RPL19, RPL21, RPL22, RPL23, RPL23A, RPL24, RPL26, RPL27, RPL29, RPL3, RPL31, RPL35, RPL36,
RPL4, RPL5, RPL6, RPL7, RPL8, RPLP0, RPLP1, RPLP2, RPN1, RPN2, RPS14, RPS27, RPS28, RPS3A, RPS4X, RPS6, RPS7, RPSA, RTN4, RUVBL1, RUVBL2, S100A11, SACM1L, SCAMP3, SCCPDH,
SCFD1, SCO2, SDF2L1, SDF4, SDHA, SEC22B, SEC61A1, SEC61B, SERBP1, SF3B3, SFXN1, SKP1, SLC16A1, SLC1A5, SLC25A1, SLC25A10, SLC25A11, SLC25A12, SLC25A13, SLC25A18, SLC25A19, SLC25A21, SLC25A22, SLC25A3, SLC25A33,
SLC25A4, SLC25A5, SLC25A6, SLC2A1, SLC37A4, SLC39A7, SLC3A2, SLC7A5, SMC1A, SMC3, SMC4, SNRPF, SPAG5, SPP1, SPTLC1, SPTLC2, SRP68, SRP72, SRPRB, SRSF2, SSR1, SSR3, SSR4, ST13, STAT1,
STAT2, STAT3, STIP1, STOML2, STT3A, STT3B, STUB1, SUCLA2, SUMO2, SV2A, SYNGR1, SYNJ2BP, TAGLN2, TARS2, TBC1D15, TBCD, TCP1, TECR, TFRC, THOC2, TIMM10, TIMM13, TIMM23, TIMM50, TIMMDC1,
TM9SF2, TM9SF4, TMED10, TMED2, TMED9, TMEM109, TMEM161A, TMEM205, TMEM33, TMPO, TMX1, TNPO1, TNPO2, TNPO3, TNS2, TOMM22, TOMM70, TOR1AIP1, TP53, TRAFD1, TRAP1, TRIM28, TRIP13, TTC1, TTI1,
TUBA1A, TUBA1B, TUBA1C, TUBB, TUBB2A, TUBB2B, TUBB3, TUBB4A, TUBB4B, TUBB6, TUFM, TXN, UBC, UBE2C, UBE2S, UBE3C, UFL1, UNC45A, UQCRC1, UQCRC2, USP7, VAC14, VAMP3, VAPA, VAT1,
VCP, VDAC1, VDAC2, VIM, WDR6, WRNIP1, XPO1, XPO5, XPOT, XRCC5, XRCC6, YBX1, YME1L1, YWHAB, YWHAE, YWHAG, YWHAQ, YWHAZ, ZMPSTE24, ZNG1F

Link: http://www.ncbi.nlm.nih.gov/gene/1727
